# BT-20

Organism: Homo sapiens
Source: Harmonizome dataset COSMIC Cell Line Gene Mutation Profiles
Set type: cell line
Association: gene-cell line associations by mutation of gene in cell line
Measurement: gene mutation by data aggregation

Human, Caucasian, breast, carcinoma cell line. Morphology: epithelial-like; species: human, Caucasian female 74 years old; tissue: breast; tumor: carcinoma. (BRENDA Tissue and Enzyme Source Ontology, BTO_0001466)

Genes (516):
MFSD6, SYTL2, KMT2C, SLC6A5, ZFP57, DLGAP3, TP53, SPATA16, PLA2G4E, SPAG16, TPSG1, EIF3G, ZNF432, KAT6B, PRX, HTR1F, INTS5, CYP4B1, SLIT2, IDNK, PDE6B, OPRL1, C9, DDX41, LONRF3,
CACNA1E, PADI3, CCNT2, SHISAL1, PPP1R9A, ARMC3, TMC8, LRBA, ATM, TTC6, CNTNAP5, PCDHB5, SACK1B, SLC3A1, HIVEP3, CCDC39, NEU4, GALR1, NWD1, SENP1, PPP4R1, TF, MUC5B, LAMA3, PITRM1,
SI, PPARGC1A, SYCP1, DGKI, BTBD2, BRCA2, EPS8, HOXD13, ATE1, SLC67A1, NUP155, HGSNAT, COL27A1, AOAH, NPFFR2, HIPK3, SLC37A3, NES, CIP2A, HMCN1, GLIS3, CNNM2, ST6GAL2, ATP8A2, PIP5KL1,
POLD1, SLC9D1, ZFHX4, GPC4, PTGIS, BUB3, USH2A, INTU, ARMCX4, H1-4, ZNF750, NAPG, NDST3, FAT3, TMED4, CTNND1, NFATC3, TM2D1, FANCF, REV3L, MYO5A, FAABTP, CERS2, HACE1, KLC3,
GALNT15, RAG2, GAS6, DEXI, ARAP1, APBA1, CSMD3, DNAI4, TNFRSF10D, SDR9C7, APBB1, MELTF, RIPK4, OR2AG1, TRAK1, CSAD, LRP1, CYP2B6, ABCD1, ABTB3, NUP205, FILIP1L, ABCB5, SYNPO2, PAPOLA,
PRLR, HRNR, NAP1L1, ARHGAP26, MRPS2, TRPM3, EXOSC5, ST14, ELMO3, ZKSCAN8, FOXO3, SULT1E1, ZNF208, CSRP3, PTPRC, ARHGEF6, FRAS1, ZNF654, EGFR, OR10AG1, DENND4A, CXADR, SLC61A1, CHMP5, TFCP2L1,
BCL10, CLEC4F, NTNG2, OLFML2B, UNC5CL, ATP10D, NLRP5, CEACAM1, MPST, GOLPH3, OR1D2, FSIP2, ITFG2, CCDC78, BTAF1, HCN1, RAG1, NOB1, GATAD2B, GOLGA8F, GPR119, COX7B, TAFA1, NIT2, SEMA4A,
RAD54L2, ADAMTS6, USP53, MDFIC, TMEM131, PDE3A, GIT2, CRISPLD1, UNC13A, STK38L, DOP1B, LEPR, DOT1L, OR4D1, SLBP, EPHA5, CCKAR, SERPINA11, ALDH16A1, DYNC1H1, MED12L, PTPRZ1, BIRC6, RGMA, CEP295,
WSB1, IFT172, ZNF649, ALPP, CASR, ADAMTS10, SRP9, ANGPTL5, TIAM1, DOP1A, USP8, CYFIP1, PPFIBP1, CELSR3, SPEF2, SLC25A20, PKHD1, PKDREJ, MGMT, THAP12, SUPT3H, OR56A3, AFP, ANAPC2, AGAP7P,
DDX12P, FAHD1, IQGAP1, DPYS, ZNF732, WDR64, NAV2, RGS12, KRI1, DZANK1, TEKT4, MYO1E, UBR3, UNC5B, ARHGEF38, KDR, LYST, CKAP5, ZNF248, CDH1, BLTP1, NPHP3, NCSTN, BLK, FAM221B,
TINF2, KIAA1191, SLC4A11, FNIP2, PHACTR4, PAGE5, PDGFD, MYO7B, SLC19A3, THBS3, CA10, NUP88, LIMD1, G6PD, PTCD1, MALT1, SLC40A1, COL6A6, TOX4, SLC39A3, EIF4G3, RFTN1, SLU7, CFAP263, DPY19L1,
SBF2, USP21, NLRX1, MYH1, IL13RA1, MFSD2B, MYOM1, FTL, SCUBE1, PCBP1, TTLL8, LRRC8D, PCDH15, NRP2, DPP8, SDK1, FAT4, OR5D14, HS1BP3, DHRS2, OSBPL6, NCF1, ZSCAN32, POU5F2, PPP1CA,
VAV1, HYI, PCDHGC3, TRIM11, KATNIP, CDH9, NME9, LDB3, SLC26A10P, THAP3, OR6B2, COL1A1, PLCB2, MARK2, POTEJ, ODF2, NXF1, CIAO1, HTR3B, VPS8, SACK1H, NEFL, ALDH1L2, ZNF615, ERI2,
MUC4, ATP1A2, CHUK, ITPR2, CACNB4, DRAP1, SOD1, PCLO, MLH1, MUC17, FCRLA, MUC5AC, NRROS, TAF1, TTC19, NEK1, F5, SIX2, LRG1, RAB17, KIF21A, MBNL2, PLEC, LOXL3, KIFAP3,
ZBED4, COL9A1, ZEB2, ARMC5, GTF2I, GRIN2A, SNX27, SGIP1, CMIP, ATN1, CFH, PTF1A, ABI2, E4F1, WDR83, ULK1, ADAMTSL2, STARD9, CCDC180, EPHA6, CLEC6A, FHAD1, VPS13B, ZNF570, SERPINB6,
NID2, DNAH5, COL24A1, HYDIN, PTPN13, TENM4, NCBP1, GPR155, MDH1B, STAG3L4, EDIL3, DCDC2B, OTUD4, RAPGEF3, RYR2, PKD2L1, EXPH5, PLXNA2, PRUNE2, CDKN2C, NLRP1, NSD2, PCDHA11, MPV17L2, ROCK2,
TLN2, PTPN1, GRIK4, ADRA1B, MEFV, SLCO5A1, MND1, ALS2, ADGRL4, CNGA3, FCGBP, RAP1GDS1, RPL13A, MAP3K13, IGSF10, ROS1, KCNC2, INF2, SUN2, FMN1, ZC3H18, FMO3, TAS2R20, CBLN4, CXCR6,
FAM50B, UTRN, PBXIP1, CEP170B, CCDC191, ASB5, TBX15, TTN, PIK3R5, SLC7A14, CD37, TUBGCP3, AHNAK2, EYS, MAGEA8, SYVN1, ANK1, PHLDB1, TNFRSF11B, ADAMTS16, CBLB, HLA-C, SLC4A5, NSD1, NXPE2,
AFF3, KRTAP9-1, CEACAM8, CNTNAP3, LRP1B, LLGL2, KIF1A, CRYBG2, SLC9A4, SYNE1, CHST10, SRRM1, ADCY2, PCDHGB6, SDHAF2, RGS9, ZNHIT2, HBS1L, PTPRN2, IL20RA, SNX8, VAV3, DNMT3L, MYT1L, ODAD2,
HEMK1, TAS2R19, KNTC1, CLEC12B, KIAA0232, PLEKHM3, FSCB, RHPN1, MATN2, DDX21, HTR1A, PIK3CA, FREM3, PCDH9, RB1, NPR2, DDX3X, NPS, RARS2, GSG1L, USP1, ESYT3, AP3M2, MYH15, PCDHB1,
PCSK4, KRTAP4-5, PUS1, PTPN6, DLX1, CLDN12, CERK, ATPAF2, DIP2A, MYBL2, SPEN, CYFIP2, RASIP1, CHD2, SLC2A2, STARD10
